# neurohypophyseal hormone activity

Organism: Rattus norvegicus
Source: Gene Ontology annotations
Aspect: molecular function
Evidence codes: IEA electronic annotation; ISO sequence orthology

The action characteristic of a neurohypophyseal hormone, any of a family of structurally and functionally related nonapeptides that are synthesized as part of a larger precursor molecule comprising a signal peptide, the nonapeptide hormone, and a neurophysin.

Genes annotated directly (2):
- Avp (arginine vasopressin): enables, IEA
- Oxt (oxytocin/neurophysin I prepropeptide): enables, IEA; ISO

Identifier: GO:0005185
Synonyms: neurohypophysial hormone activity
Parent terms: is a neuropeptide hormone activity
